GO term: alpha-1,4-N-acetylgalactosaminyltransferase activity
Species: Xenopus tropicalis
Database: Gene Ontology annotations
Description: Catalysis of the reaction: an N-acetyl-beta-D-galactosaminyl derivative + UDP-N-acetyl-alpha-D-galactosamine = an N-acetyl-alpha-D-galactosaminyl-(1->4)-N-acetyl-beta-D-galactosaminyl derivative + UDP + H+.
Identifier: GO:0035248
Synonyms: alpha-1,4-GalNAc transferase activity
Parent terms: is a acetylgalactosaminyltransferase activity
Aspect: molecular function
Evidence codes: IEA electronic annotation

Genes annotated directly (1):
- extl2 (exostosin-like glycosyltransferase 2): enables, IEA
